Organism: Drosophila melanogaster
Source: Gene Ontology annotations
Aspect: cellular component
Evidence codes: ISS sequence or structural similarity

Genes annotated directly (2):
- Phb1: part of, ISS
- Phb2: part of, ISS

GO term: mitochondrial prohibitin complex
A complex composed of two proteins, prohibitin 1 and prohibitin 2 (PHB1/PHB-1 and PHB2/PHB-2) that is highly conserved amongst eukaryotes and associated with the inner mitochondrial membrane. The mitochondrial prohibitin complex is a macromolecular supercomplex composed of repeating heterodimeric subunits of PHB1 and PHB2. The mitochondrial prohibitin complex plays a role in a number of biological processes, including mitochondrial biogenesis and function, development, replicative senescence, and cell death.
Identifier: GO:0035632
Synonyms: mitochondrial inner membrane prohibitin complex
Parent terms: is a inner mitochondrial membrane protein complex
